Phenotype: increased body length
Species: Mus musculus
Database: Mouse Genome Informatics, Mammalian Phenotype annotations of single-gene genotypes
Description: increased measure of the head and trunk (head, thorax and abdomen) in the rostral-caudal direction
Identifier: MP:0001257
Synonyms: increased length
Parent terms: is a abnormal body length; is a increased body size

Genes whose perturbation gives this phenotype (71):
- Col1a1 (collagen, type I, alpha 1): Col1a1<tm1(tetO-Lin28a)Gqda>/Col1a1<+> PMID:20512147
- Synm (synemin, intermediate filament protein): Synm<tm1.1Ics>/Synm<tm1.1Ics> PMID:25179606
- Sim1 (single-minded family bHLH transcription factor 1): Sim1<tm1Fan>/Sim1<+> PMID:11448938; Sim1<tm1.1Az>/Sim1<+> PMID:14982752
- Acot8 (acyl-CoA thioesterase 8): Acot8<em1(IMPC)Bay>/Acot8<em1(IMPC)Bay>
- Lepr (leptin receptor): Lepr<tm1Mgmj>/Lepr<tm1Mgmj> PMID:12594516; Lepr<tm1Yli>/Lepr<tm1Yli> PMID:19015522; Lepr<tm2Yli>/Lepr<tm2Yli> PMID:19015522
- Sqstm1 (sequestosome 1): Sqstm1<tm1a(KOMP)Wtsi>/Sqstm1<tm1a(KOMP)Wtsi>
- Fgl1 (fibrinogen-like protein 1): Fgl1<tm1Cuko>/Fgl1<tm1Cuko> PMID:23483972
- Ecrg4 (ECRG4 augurin precursor): Ecrg4<tm1b(EUCOMM)Hmgu>/Ecrg4<tm1b(EUCOMM)Hmgu>
- Mob1a (MOB kinase activator 1A): Mob1a<em1(IMPC)Bay>/Mob1a<+>
- Jarid2 (jumonji and AT-rich interaction domain containing 2): Jarid2<tm1a(KOMP)Wtsi>/Jarid2<+>
- Pnpla1 (patatin-like phospholipase domain containing 1): Pnpla1<tm1b(KOMP)Wtsi>/Pnpla1<+>
- Rdh1 (retinol dehydrogenase 1 (all trans)): Rdh1<tm1.1Jln>/Rdh1<tm1.1Jln> PMID:17435174
- Pomc (pro-opiomelanocortin-alpha): Pomc<tm2Ute>/Pomc<tm2Ute> PMID:10470087; Pomc<tm1.1Kgm>/Pomc<tm1.1Kgm> PMID:29226825
- Ankrd26 (ankyrin repeat domain 26): Ankrd26<Gt(XK525)Byg>/Ankrd26<Gt(XK525)Byg> PMID:18162531
- Esr2 (estrogen receptor 2 (beta)): Esr2<tm1Unc>/Esr2<tm1Unc> PMID:14753739
- Ppp1r3a (protein phosphatase 1, regulatory subunit 3A): Ppp1r3a<tm1Ptwc>/Ppp1r3a<tm1Ptwc> PMID:12606498
- Txndc2 (thioredoxin domain containing 2 (spermatozoa)): Txndc2<tm1Lex>/Txndc2<tm1Lex>
- Hltf (helicase-like transcription factor): Hltf<em1(IMPC)Bay>/Hltf<+>
- Fahd2a (fumarylacetoacetate hydrolase domain containing 2A): Fahd2a<tm1a(EUCOMM)Wtsi>/Fahd2a<tm1a(EUCOMM)Wtsi>
- Hdac11 (histone deacetylase 11): Hdac11<em1(IMPC)Kmpc>/Hdac11<em1(IMPC)Kmpc>
- Lta4h (leukotriene A4 hydrolase): Lta4h<em2(IMPC)Wtsi>/Lta4h<em2(IMPC)Wtsi>
- Trpm6 (transient receptor potential cation channel, subfamily M, member 6): Trpm6<tm1b(KOMP)Wtsi>/Trpm6<+>
- Nhp2 (NHP2 ribonucleoprotein): Nhp2<tm1a(KOMP)Wtsi>/Nhp2<+>
- Spin4 (spindlin family, member 4): Spin4<em1Jbn>/Y PMID:36927955; Spin4<em2Jbn>/Y PMID:36927955
- Uso1 (USO1 vesicle docking factor): Uso1<em1(IMPC)Bay>/Uso1<+>
- Acat2 (acetyl-Coenzyme A acetyltransferase 2): Acat2<tm1b(KOMP)Wtsi>/Acat2<+>
- Cep19 (centrosomal protein 19): Cep19<tm1.1Jmgi>/Cep19<tm1.1Jmgi> PMID:24268657; Cep19<tm2.1Jmgi>/Cep19<tm2.1Jmgi> PMID:24268657
- Arnt2 (aryl hydrocarbon receptor nuclear translocator 2): Arnt2<em1Btlr>/Arnt2<em1Btlr> PMID:30563851
- Insig2 (insulin induced gene 2): Insig2<em1(IMPC)Hmgu>/Insig2<em1(IMPC)Hmgu>
- Fgf21 (fibroblast growth factor 21): Fgf21<tm1Fdl>/Fgf21<tm1Fdl> PMID:22374976
- Prlhr (prolactin releasing hormone receptor): Prlhr<tm1Dgen>/Prlhr<tm1Dgen> PMID:17904108
- Prss53 (serine protease 53): Prss53<em3(IMPC)Wtsi>/Prss53<em3(IMPC)Wtsi>
- Gcg (glucagon): Gcg<tm1Yhys>/Gcg<tm1Yhys> PMID:19819987
- Ankrd9 (ankyrin repeat domain 9): Ankrd9<tm1(KOMP)Wtsi>/Ankrd9<tm1(KOMP)Wtsi>
- Kng2 (kininogen 2): Kng2<tm2a(EUCOMM)Wtsi>/Kng2<tm2a(EUCOMM)Wtsi>
- Med28 (mediator complex subunit 28): Med28<tm1.1(KOMP)Vlcg>/Med28<+>
- Spn (sialophorin): Spn<em1(IMPC)Ics>/Spn<em1(IMPC)Ics>
- Mrap2 (melanocortin 2 receptor accessory protein 2): Mrap2<tm1.1Maj>/Mrap2<tm1.1Maj> PMID:23869016
- Otp (orthopedia homeobox): Otp<M1H>/Otp<+> PMID:29107289
- Lyz3 (lysozyme 3): Lyz3<tm1(KOMP)Vlcg>/Lyz3<tm1(KOMP)Vlcg>
- Mity: Mity/Mity<+>
- Tnf (tumor necrosis factor): Lta/Tnf<tm1Eug>/Lta/Tnf<tm1Eug> PMID:16406654
- Lta (lymphotoxin A): Lta/Tnf<tm1Eug>/Lta/Tnf<tm1Eug> PMID:16406654
- Fgfr4 (fibroblast growth factor receptor 4): Fgfr4<tm1b(EUCOMM)Wtsi>/Fgfr4<tm1b(EUCOMM)Wtsi>
- Acbd5 (acyl-Coenzyme A binding domain containing 5): Acbd5<tm1b(EUCOMM)Wtsi>/Acbd5<tm1b(EUCOMM)Wtsi>
- Cpe (carboxypeptidase E): Cpe<tm1Yplo>/Cpe<tm1Yplo> PMID:15358678
- Smg1 (SMG1 nonsense mediated mRNA decay associated PI3K related kinase): Smg1<Gt(AG0297)Wtsi>/Smg1<+> PMID:23277562
- Mc4r (melanocortin 4 receptor): Mc4r<tm1Lowl>/Mc4r<tm1Lowl> PMID:16269339; Mc4r<tm2.1Lowl>/Mc4r<tm2.1Lowl> PMID:23374353; Mc4r<tm1.1Fbz>/Mc4r<tm1.1Fbz> PMID:21969101; 1 more
- Kdm4b (lysine (K)-specific demethylase 4B): Kdm4b<tm1a(EUCOMM)Wtsi>/Kdm4b<+>
- Rnf31 (ring finger protein 31): Rnf31<tm1b(KOMP)Wtsi>/Rnf31<+>
- a (nonagouti): A<y>/A PMID:18172198
- Lrrc3 (leucine rich repeat containing 3): Lrrc3<tm1b(EUCOMM)Hmgu>/Lrrc3<tm1b(EUCOMM)Hmgu>
- Trim8 (tripartite motif-containing 8): Trim8<em1(IMPC)Wtsi>/Trim8<em1(IMPC)Wtsi>
- Socs2 (suppressor of cytokine signaling 2): Socs2<tm1Wehi>/Socs2<tm1Wehi> PMID:10890450
- Adprs (ADP-ribosylserine hydrolase): Adprs<em1(IMPC)Wtsi>/Adprs<em1(IMPC)Wtsi>
- Lingo2 (leucine rich repeat and Ig domain containing 2): Lingo2<em1(IMPC)Kmpc>/Lingo2<em1(IMPC)Kmpc>
- Stc2 (stanniocalcin 2): Stc2<tm1Rred>/Stc2<tm1Rred> PMID:18258678
- 4931422A03Rik (RIKEN cDNA 4931422A03 gene): 4931422A03Rik<tm1b(EUCOMM)Wtsi>/4931422A03Rik<tm1b(EUCOMM)Wtsi>
- Arhgap18 (Rho GTPase activating protein 18): Arhgap18<tm1a(KOMP)Wtsi>/Arhgap18<tm1a(KOMP)Wtsi>
- Npr3 (natriuretic peptide receptor 3): Npr3<tm1Unc>/Npr3<tm1Unc> PMID:10377427; Npr3<m1Btlr>/Npr3<m1Btlr>; Npr3<lgj-4J>/Npr3<lgj-4J>; 2 more
- Cbx7 (chromobox 7): Cbx7<tm1Afus>/Cbx7<tm1Afus> PMID:22214847
- Zfc3h1 (zinc finger, C3H1-type containing): Zfc3h1<em1(IMPC)Mbp>/Zfc3h1<+>
- Il1r1 (interleukin 1 receptor, type I): Il1r1<tm1Imx>/Il1r1<tm1Imx> PMID:16644674
- Dis3l2 (DIS3 like 3'-5' exoribonuclease 2): Dis3l2<em1(IMPC)Bay>/Dis3l2<+>
- Hpdl (4-hydroxyphenylpyruvate dioxygenase-like): Hpdl<em1(IMPC)Mbp>/Hpdl<+>
- Rnd2 (Rho family GTPase 2): Rnd2<em1(IMPC)Mbp>/Rnd2<em1(IMPC)Mbp>
- Sult2a8 (sulfotransferase family 2A, dehydroepiandrosterone (DHEA)-preferring, member 8): Sult2a8<em1(IMPC)Hmgu>/Sult2a8<em1(IMPC)Hmgu>
- Lep (leptin): Lep<ob>/Lep<ob> PMID:25144618; Lep<m1Yst>/Lep<m1Yst> PMID:21151569
- Zhx3 (zinc fingers and homeoboxes 3): Zhx3<tm1.1(KOMP)Vlcg>/Zhx3<tm1.1(KOMP)Vlcg>
- Ebf4 (early B cell factor 4): Ebf4<em1(IMPC)Bay>/Ebf4<em1(IMPC)Bay>
- Etl4 (enhancer trap locus 4): Etl4<em1(IMPC)Bay>/Etl4<em1(IMPC)Bay>
